Organism: Homo sapiens
Source: DisGeNET, all sources
Class: Anatomical Abnormality

Score 0.1 to 0.3 (28):
- CACNA1D (calcium voltage-gated channel subunit alpha1 D)
- CHRNG (cholinergic receptor nicotinic gamma subunit)
- CREBBP (CREB binding lysine acetyltransferase)
- EP300 (EP300 lysine acetyltransferase)
- GNA11 (G protein subunit alpha 11)
- GNAQ (G protein subunit alpha q)
- GRIA4 (glutamate ionotropic receptor AMPA type subunit 4)
- LAMA2 (laminin subunit alpha 2)
- MYO1D (myosin ID)
- PCCA (propionyl-CoA carboxylase subunit alpha)
- PTPRR (protein tyrosine phosphatase receptor type R)
- RASGRF1 (Ras protein specific guanine nucleotide releasing factor 1)
- RDH5 (retinol dehydrogenase 5)
- RIT1 (Ras like without CAAX 1)
- RORB (RAR related orphan receptor B)
- BAP1 (BRCA1 associated deubiquitinase 1)
- TJP2 (tight junction protein 2)
- SF3B1 (splicing factor 3b subunit 1)
- RBFOX1 (RNA binding fox-1 homolog 1)
- CHDH (choline dehydrogenase)
- CNDP2 (carnosine dipeptidase 2)
- KCNQ5 (potassium voltage-gated channel subfamily Q member 5)
- CYSLTR2 (cysteinyl leukotriene receptor 2)
- ZMAT4 (zinc finger matrin-type 4)
- C14orf39 (chromosome 14 open reading frame 39)
- SHISA6 (shisa family member 6)
- ANKRD34C-AS1 (ANKRD34C antisense RNA 1)
- LINC00989 (long independently transcribed non-coding RNA 989)

Disease: Abnormality of refraction
UMLS: C4025843
